neuron projection extension
Homo sapiens, miEAA, miRPathDB GO Biological process mature

microRNAs (6):
hsa-miR-663a, hsa-miR-224-5p, hsa-miR-21-5p, hsa-miR-199a-5p, hsa-miR-126-3p, hsa-miR-9-5p
